microRNA set: positive regulation of large conductance calcium-activated potassium channel activity (GO:1902608)
Species: Homo sapiens
Database: miEAA, GO Annotations indirect mature

microRNAs (9):
hsa-miR-20a-3p, hsa-miR-26b-5p, hsa-miR-345-5p, hsa-miR-4522, hsa-miR-4671-5p, hsa-miR-4699-5p, hsa-miR-7151-5p, hsa-miR-885-5p, hsa-miR-889-5p
